Organism: Homo sapiens
Source: miEAA, miRTarBase mature

microRNAs (2):
hsa-miR-1-3p, hsa-miR-124-3p

microRNA set: RIN1
